# FLI1 (Fli-1 proto-oncogene, ETS transcription factor) (part 7 of 7)

Organism: Homo sapiens
Source: UniBind robust binding sites
Method: ChIP-seq peaks with a well-placed motif match, within 1000 bases of a transcription start site; from most of the collection's experiments

Genes with a site, most supported first, continued:
DIPK2A, CPA3, GYG1, TM4SF18, WWTR1, WWTR1-AS1, ENSG00000244541, LINC01214, LOC101928105, GPR87, MRPL42P6, P2RY1, KIAA1328P1, RAP2B, AC117394.2, ENSG00000289885, ENSG00000242151, KCNAB1, ENSG00000230457, LINC00881, PTX3, SLC66A1LP, IL12A-AS1, C3orf80, ENSG00000260572,
NMD3, AC079910.1, LOC105374191, ENSG00000206120, RNU2-20P, MECOM, ACTRT3, AC078802.1, PHC3, PRKCI, PLD1, TNFSF10, NLGN1-AS1, RNU6-1233P, AC104640.1, MIR7977, LINC00578, LINC02015, KCNMB3, ACTL6A, LOC124906348, USP13, PEX5L, AC125613.1, ENSG00000276690,
ENSG00000289435, ENSG00000241098, RPL7L1P8, ATP11B, ENSG00000240063, MCCC1, MAP6D1, AP2M1, VWA5B2, MIR1224, CAMK2N2, C3orf70, LIPH, NMRAL2P, DGKG, RNU6-1105P, SNORD2, AC112907.1, ST6GAL1, RPL39L, RTP4, AC092941.1, TPRG1-AS2, IL1RAP, GMNC,
ENSG00000223812, ENSG00000229155, HES1, GP5, RNU6-1101P, XXYLT1-AS1, XXYLT1-AS2, RN7SL36P, LOC107984010, ENSG00000224614, ENSG00000289747, DYNLT2B, TM4SF19-AS1, ENSG00000272741, UBXN7-AS1, AC092933.2, PIGZ, MELTF, DLG1-AS1, LMLN, ATP5ME, MYL5, PCGF3, CPLX1, IDUA,
FGFRL1, SLBP, NELFA, MIR4800, FAM193A, TNIP2, MSANTD1, LRPAP1, FAM86EP, ENSG00000253917, STX18, STX18-AS1, MSX1, STK32B, EVC2, CRMP1, ENSG00000287786, ENSG00000288588, ENSG00000284847, LINC02481, S100P, MRFAP1L1, LOC389199, ENSG00000284636, LOC105369250,
ENSG00000250913, LOC105378242, ENSG00000284648, CLNK, ENSG00000249334, RAB28, ENSG00000246095, CPEB2, CPEB2-DT, BST1, CD38, PROM1, AC104656.1, QDPR, FAM184B, SLIT2, ENSG00000289849, ENSG00000251516, ZCCHC4, SLC34A2, STIM2, STIM2-AS1, ENSG00000248340, PCDH7, ENSG00000251182,
AC110790.1, PTTG2, FAM114A1, MIR574, TMEM156, KLHL5, AC079921.2, PDS5A, AC095057.3, LINC02265, RBM47, ENSG00000289761, UCHL1, UCHL1-DT, LIMCH1, ATP8A1, ENSG00000260519, GUF1, CORIN, NIPAL1, CNGA1, TXK, CWH43, DCUN1D4, SGCB,
AC104066.4, LOC100506444, AC105384.1, ENSG00000272969, PAICS, PPAT, NOA1, LINC02380, RPS23P3, ENSG00000270257, LOC100419046, TMPRSS11D, UGT2A3, UGT2B7, SULT1B1, STATH, SMR3B, AMBN, JCHAIN, SLC4A4, COX18, STBD1, ENSG00000289515, SEPTIN11, ENSG00000289586,
RPL7P17, AC092674.1, LOC101928893, AC112253.1, ANTXR2, PRDM8, CFAP299, BMP3, RASGEF1B, ENSG00000284516, ENSG00000289186, MIR575, LIN54, NKX6-1, WDFY3-AS1, ARHGAP24, ENSG00000284968, KLHL8, HSD17B11, DMP1-AS1, SPP1, ENSG00000289034, RNU6ATAC31P, AC104785.1, GRID2,
ATOH1, BMPR1B, RAP1GDS1, ENSG00000214559, ENSG00000289532, EIF4E, AC019131.1, ADH4, H2AZ1, ENSG00000245322, EMCN, MIR1255A, ENSG00000286124, ENSG00000248161, ENSG00000224207, MANBA, CISD2, CENPE, CXXC4-AS1, RNU6-351P, PPA2, ENSG00000249264, ARHGEF38, ENSG00000250522, GIMD1,
DKK2, DKK2-AS2, LEF1, LEF1-AS1, ETNPPL, SEC24B, SEC24B-AS1, CASP6, PLA2G12A, CFI, ENSG00000285330, EGF, ENSG00000251464, ENPEP, ENSG00000249519, LOC105377366, ENSG00000288691, FAM241A, ALPK1, AC106864.1, RPL32P13, ANK2, CAMK2D, ARSJ, LOC105377378,
NDST4, RPF2P2, RNU6-119P, TRAM1L1, PRSS12, SEC24D, LTV1P1, TNIP3, QRFPR, EXOSC9, TRPC3, TRPC3-AS1, IL2, AC053545.1, BBS12, ENSG00000224786, FGF2, NUDT6, LOC124900775, PPIAP76, FAT4, LARP1B, PGRMC2, LINC02615, LINC03140,
ENSG00000289243, AC082650.2, PCDH10, PCDH10-DT, AC131956.2, SLC7A11, LINC00499, ENSG00000288785, RAB33B, RAB33B-AS1, AC112236.2, MAML3, ENSG00000196951, RNF150, INPP4B, GAB1, SMARCA5, FREM3, ENSG00000249741, AC106871.1, ANAPC10, ABCE1, ENSG00000285713, C4orf51, ENSG00000279845,
MIR7849, TTC29, AC092435.1, ENSG00000249004, EDNRA, PRMT9, MIR4799, SH3D19, FHIP1A-DT, GATB, AC107074.1, AC093599.1, TMEM131L, DCHS2, GUCY1B1, AC096736.1, GRIA2, AC098679.1, FNIP2, ENSG00000250488, AC021134.1, NPY1R, MARCHF1, ENSG00000251162, SMIM31,
APELA, ENSG00000270960, FAM218A, TRIM61, LOC100420385, TLL1, DDX60, ENSG00000249623, CBR4, ENSG00000251445, ENSG00000251171, CLCN3, GALNTL6, GALNT7, HMGB2, ENSG00000288728, SAP30, SAP30-DT, ENSG00000286039, LINC02269, GLRA3, MARK2P4, WDR17, AC019193.2, TRAPPC11,
RWDD4, LOC124900824, ENSG00000283355, AC084871.1, MIR3945, ENSG00000289197, MIR4455, SLC25A4, LRP2BP, ANKRD37, CCDC110, ENSG00000249679, KLKB1, RNU6-1055P, F11-AS1, TRIML2, LINC02434, AC105924.1, SDHA, CCDC127, ENSG00000286001, SLC9A3-OT1, ENSG00000225138, AC122719.2, LINC02982,
ENSG00000279908, LPCAT1, ENSG00000271119, ENSG00000291055, ENSG00000288549, NDUFS6, MRPL36, IRX4, ENSG00000249116, AC126768.1, AC025187.1, ENSG00000250529, MTRR, FASTKD3, LINC01513, MIR6131, LINC02213, ANKRD33B, OTULINL, BASP1, BASP1-AS1, LOC646012, TAF11L3, TAF11L13, LINC02223,
ENSG00000248693, CDH10, ENSG00000259786, ENSG00000250984, ENSG00000289601, AC022447.2, RPL9P17, TMEM183AP2, NPR3, ADAMTS12, ENSG00000250767, LOC124900957, ENSG00000290548, PRLR, IL7R, UGT3A2, NADK2, SLC1A3, ENSG00000248539, EGFLAM, EGFLAM-AS4, EGFLAM-AS1, EGFLAM-AS5, ENSG00000250629, FYB1,
LINC02104, LOC124900196, TTC33, CARD6, C7, GHR, ZBTB35, NIM1K, AC104119.1, FGF10, ENSG00000249203, HCN1, EMB, PELO, ITGA1, PELO-AS1, B3GNTL1P1, MOCS2, MOCS2-DT, FST, NDUFS4, ARL15, ENSG00000288957, ENSG00000280159, LOC124900976,
AC034238.2, GPX8, CDC20B, MCIDAS, MTREX, DHX29, DDX4, IL31RA, IL6ST, IL6ST-DT, HMGN1P17, MIER3, LNCBRM, AC106822.1, ENSG00000251682, LINC03122, LOC105378998, ENSG00000288643, RPL35AP14, SREK1IP1, CWC27, ADAMTS6, ENSG00000269961, ENSG00000248846, TILRLS,
AC010280.1, AC093523.1, ENSG00000249352, KGD4, LOC101928924, BDP1, MAP1B, ENSG00000285804, LOC340090, ENSG00000249743, ARHGEF28, FAM169A, ENSG00000271714, ENSG00000249157, ENSG00000248127, F2RL2, S100Z, CRHBP, PDE8B, WDR41, AC108482.2, LHFPL2, DMGDH, BHMT2, BHMT,
TENT2, ENSG00000251675, ENSG00000249772, ATG10, RPS23, ST13P12, AC114928.1, ENSG00000248708, AC099554.1, CCT7P2, ENSG00000248528, AC026408.1, NR2F1, MIR2277, ENSG00000287180, ENSG00000249353, RPL7P18, FAM81B, GGCTP1, ENSG00000289337, AC008906.2, ERAP1, MACIR, NUDT12, EFNA5,
ENSG00000272523, ENSG00000289260, ENSG00000271849, MIR548F3, TSLP, CAMK4, STARD4-AS1, NREP, EPB41L4A-AS3, REEP5, YTHDC2, KCNN2, TRIM36, LOC105379130, FEM1C, LVRN, SEMA6A, SEMA6A-AS2, DTWD2, DMXL1, ENSG00000249494, PRR16, SNX2, PPIC, ENSG00000249996,
PRDM6-AS1, LOC107986448, AC025465.1, ZNF608, AC109471.1, ENSG00000250602, ALDH7A1, LMNB1, LMNB1-DT, MARCHF3, PRRC1, ENSG00000290020, CDC42SE2, AC063976.1, ENSG00000230612, SHROOM1, ATP6V0E1P1, ZCCHC10, ENSG00000287054, ENSG00000280104, VDAC1, AC008608.2, SKP1, XTBD1, AC005355.1,
C5orf24, TXNDC15, PCBD2, ENSG00000279799, MACROH2A1, AC026691.1, CXCL14, SLC25A48, AC034206.1, ENSG00000164616, TGFBI, SPOCK1, NPY6R, NME5, BRD8, KIF20A, GFRA3, EGR1, RNU6-572P, DNAJC18, ECSCR, ENSG00000279686, H3P25, AC008667.1, ENSG00000250692,
ENSG00000254363, HBEGF, MIR6831, ENSG00000283155, CD14, VTRNA1-2, PCDHA5, PCDHA11, PCDHA12, ENSG00000278915, PCDHA13, ENSG00000278901, PCDHAC1, PCDHAC2, AC010223.1, PCDHB1, PCDHB1-AS1, AC244517.9, PCDHB2, PCDHB16, ENSG00000279068, PCDHGA3, PCDHGB1, AC005618.3, PCDHGB2,
PCDHGA6, PCDH1, GNPDA1, NDFIP1, FGF1, ARHGAP26-AS1, RNU7-156P, HMHB1, AC008652.1, PRELID2, SH3RF2, GRXCR2, ENSG00000248493, DPYSL3, ENSG00000250346, ADRB2, ABLIM3, AFAP1L1, PCYOX1L, ENSG00000253618, MIR145, SLC26A2, SMIM3, IRGM, ANXA6,
AC008641.1, GALNT10, FAXDC2, AC010476.2, AC008676.1, NIPAL4, ENSG00000285868, RNU6-260P, AC025437.3, EBF1, LINC02202, RNF145, FABP6, ZBED8, PTTG1, GABRA1, HMMR, LOC102546299, AC091820.2, WWC1, FBLL1, AC011389.2, SPDL1, INSYN2B, LCP2,
LOC100128059, KCNMB1, KCNIP1-OT1, SH3PXD2B, ENSG00000253445, ENSG00000288737, ERGIC1, AC008429.3, RNA5SP200, BOD1, LINC01411, MSX2, CPLX2, THOC3, OR1X1P, CEP192P1, AC139493.2, CDHR2, AC113391.2, LINC01574, HK3, ZNF346, FGFR4, ENSG00000279821, ENSG00000248996,
FAM193B, ENSG00000272459, ENSG00000246596, ENSG00000290968, N4BP3, COL23A1, ZNF354A, ZNF354B, ZNF879, ADAMTS2, ENSG00000290043, MGAT4B, SQSTM1, RASGEF1C, MAPK9, SCGB3A1, ENSG00000231228, IRF4, AL033381.2, FOXF2, MIR6720, FOXC1, GMDS, GMDS-DT, MIR4645,
SERPINB6, NQO2, NQO2-AS1, ENSG00000229282, ENSG00000288840, SLC22A23, ENSG00000219992, AL391422.2, AL391422.3, ENSG00000216657, CDYL-AS1, FARS2, LYRM4, FARS2-AS2, NRN1, ENSG00000230570, DSP, DSP-AS1, BMP6, ENSG00000217746, EEF1E1, LOC105374910, ENSG00000265818, ENSG00000285216, GCNT2P1,
MAK, TMEM170B, AL022724.2, RNF182, CD83, ENSG00000234261, JARID2, JARID2-AS1, ENSG00000287626, ENSG00000217078, GMPR, ENSG00000286631, ENSG00000219314, CAP2, NHLRC1, RNA5SP205, SOX4, ENSG00000260455, PRL, HDGFL1, MRS2, KIAA0319, LOC105374981, AL160400.1, ASS1P1,
AL133268.3, AL133268.4, ENSG00000262400, ENSG00000219681, H4C1, H3C2, H2BC6, ENSG00000283064, H2AC7, H2BC7, ENSG00000282988, H4C5, H2BC8, H2AC8, H2BC9, H2AC10P, H2BC10, ENSG00000290789, ENSG00000290055, BTN1A1P1, LOC105374988, MIR3143, H2AC12, AL021918.3, H2BC17,
H2AC17, ENSG00000226314, NKAPL, ZSCAN26, ENSG00000276302, ZSCAN31, ENSG00000289467, ENSG00000290051, LINC01623, ENSG00000224157, ZNF311, ZDHHC20P1, HLA-H, ENSG00000230521, TRIM15, RPP21, ENSG00000288805, DHX16, NRM, LINC00243, DDR1, PSORS1C1, ENSG00000204528, MCCD1, TNF,
LST1, CLIC1, VWA7, HSPA1B, ENSG00000285565, ENSG00000289829, NEU1, SLC44A4, EHMT2-AS1, TNXB, ENSG00000286974, ATF6B, PRRT1, NOTCH4, TSBP1, TAP2, ENSG00000250264, TAP1, HLA-DMA, ENSG00000248993, ENSG00000230313, MIR219A1, RING1, ENSG00000288751, PFDN6,
WDR46, MIR6834, UQCC2, IP6K3, GRM4, ENSG00000288879, RPS10, RPS10-NUDT3, RPL7P25, ILRUN, ILRUN-AS1, BLTP3A, TEAD3, MIR5690, SRPK1, BRPF3, ENSG00000246982, ETV7, KCTD20, PXT1, RAB44, PIM1, ENSG00000204110, MDGA1, DNAH8,
ENSG00000236355, KCNK17, ENSG00000231276, MOCS1, LRFN2, APOBEC2, TREML1, ENSG00000290034, TREM1, FOXP4, FOXP4-AS1, PGC, AL365205.4, PRICKLE4, USP49, TRERF1, ATP6V0CP3, PEX39, PPP2R5D, PPP2R5D-DT, PTK7, TJAP1, SCIRT, TMEM63B, MRPL14,
ENSG00000237530, NUDT19P4, ENSG00000271857, RCAN2-DT, ADGRF5, ENSG00000164393, ENSG00000216775, ELOVL5, SACK1B, LINC00680, LOC101927293, ENSG00000283352, RNA5SP208, ENSG00000227706, AL713998.4, ADGRB3, LOC127898563, FAM135A, FAM135A-AS1, SDHAF4, AL096709.1, ENSG00000285844, ENSG00000239626, OOEP, OOEP-AS1,
ENSG00000290002, FILIP1, SENP6, ENSG00000217488, MEI4, ENSG00000217786, SH3BGRL2, ENSG00000235357, TTK, TPBG, ENSG00000286875, MRAP2, NT5E, PKMP3, ENSG00000218698, RNU6-444P, CNR1, PNRC1, PNRC1-DT, GABRR1, RRAGD, ANKRD6, LYRM2, CASP8AP2, MANEA,
MANEA-DT, FHL5, GPR63, RN7SL509P, KLHL32, ASCC3, ENSG00000260000, GRIK2, ENSG00000217120, POPDC3, CD24, ENSG00000280135, OSTM1-AS1, ARMC2, ENSG00000230290, SESN1, CEP57L1, ENSG00000219700, RNY3P11, ENSG00000218676, ENSG00000220506, ENSG00000226440, FEM1AP3, LOC124901497, LINC02518,
LINC02541, MARCKS, HS3ST5, TSPYL4, TSPYL1, CALHM4, RWDD1, ENSG00000289304, FAM162B, VGLL2, ENSG00000287253, ROS1, NUS1, ENSG00000289372, ENSG00000225549, MAN1A1, AL078600.1, CLVS2, ENSG00000285941, TPD52L1, LOC102723341, HEY2, HEY2-AS1, HINT3, CENPW,
ENSG00000217404, MTCL3, ENSG00000255330, AL034349.1, BMPR1AP1, L3MBTL3, SAMD3, TMEM200A, AL583803.1, ENSG00000288977, ENSG00000289262, ENSG00000290067, RPL21P67, LOC100421775, CCN2, ENSG00000280155, TAAR5, TAAR1, VNN2, SLC18B1, AL355881.1, Z84486.1, LINC03002, LOC124901407, COX5BP2,
PDE7B, PDE7B-AS1, ENSG00000286646, SLC35D3, OLIG3, PERP, ARFGEF3, ENSG00000288714, LOC100131041, STX11, UTRN, FBXO30, EPM2A-DT, ENSG00000228283, ENSG00000289851, SASH1, LOC124901426, GINM1, LATS1, LOC645967, LRP11, RAET1E-AS1, ENSG00000216621, ULBP1, ENSG00000219298,
RAET1K, ULBP3, ENSG00000201628, CCDC170, RNU6-813P, ESR1, SYNE1, SYNE1-AS1, FBXO5, AL080276.2, RGS17, OPRM1, CNKSR3, LOC101928868, ENSG00000288520, RPL31P29, RNU6-824P, NOX3, TULP4, CACYBPP3, DYNLT1, SYTL3, LINC02901, TAGAP, ENSG00000288845,
SOD2, ACAT2, SOD2-OT1, PNLDC1, AL445307.1, AL136225.1, Z97205.2, Z97205.1, MPC1, ENSG00000261420, ENSG00000231654, AFDN, LINC01558, KIF25, ENSG00000229921, AL606970.5, ENSG00000226445, THBS2, LINC00574, AL596442.2, LOC154449, FAM20C, LOC105375118, PDGFA, PRKAR1B-AS1,
ENSG00000224079, MAFK, TMEM184A, ELFN1, CHST12, LOC107986760, CARD11, AC073316.1, AC073316.2, SDK1-AS1, FOXK1, AC092428.1, RADIL, RBAKDN, ZNF890P, WIPI2, ENSG00000273084, LINC02983, AIMP2, PMS2, USP42, LOC107986763, MIOS, ENSG00000272894, GLCCI1,
NXPH1, VWDE, LINC02587, CRPPA, ENSG00000270593, LOC105375170, AHR, LOC101927609, ENSG00000283321, ENSG00000236318, LINC02889, SNX13, ENSG00000279048, MACC1, GIRGL, ENSG00000223866, CDCA7L, RAPGEF5, ENSG00000105889, STEAP1B-AS1, MTCYBP42, TOMM7, ENSG00000286703, SNHG26, HYCC1,
KLHL7, ENSG00000230658, GPNMB, RNU7-143P, TRA2A, ENSG00000227436, LOC107986777, NPY, PALS2, OSBPL3, SPMIP4, ENSG00000288962, SNX10-AS1, KIAA0087, ENSG00000280255, SKAP2, HOXA1, HOTAIRM1, ENSG00000276528, HOXA2, HOXA4, HOXA-AS3, HOXA9, MIR196B, HOXA10-HOXA9,
HOXA11, HOXA11-AS, ENSG00000273961, ENSG00000277553, AC004080.17, JAZF1, ENSG00000234336, AC005013.1, TRIL, SCRN1, FKBP14, AC007285.2, ENSG00000283618, LOC105375216, LINC01176, CRHR2, ENSG00000290103, AC004691.1, AQP1, RP9, ENSG00000289089, TBX20, ENSG00000289335, ENSG00000290087, TRGV9,
TRGV7, TRGV5P, TRG-AS1, TRGV2, AMPH, AC004837.3, ENSG00000237251, LINC01450, GLI3, AC010132.4, C7orf25, STK17A, BLVRA, MRPS24, URGCP, URGCP-MRPS24, UBE2D4, AEBP1, GCK, CAMK2B, ENSG00000279853, TMED4, AC004938.2, OGDH, SNHG15,
SNORA9, ADCY1, AC004870.2, LINC01447, SUN3, C7orf57, ZPBP, ENSG00000287521, AC020743.2, GRB10, ENSG00000218586, EGFR, ENSG00000280890, LANCL2, ZNF713, ENSG00000249773, SUMF2, ENSG00000227910, ENSG00000287588, ZNF273, ERV3-1, ENSG00000289108, ZNF92, LINC03129, VKORC1L1,
CRCP, ENSG00000290090, TPST1, ENSG00000232491, ENSG00000289177, GTF2IRD1P1, ENSG00000232546, SBDS, TYW1, ENSG00000291153, PMS2P4, AC069280.2, TYW1B, PMS2P7, STAG3L3, GTF2IP4, SPDYE10, BUD23, DNAJC30, STX1A, ABHD11, CLDN4, CASTOR2, GTF2IRD2B, POR,
MIR4651, ENSG00000230882, ENSG00000227038, ENSG00000289059, DTX2, FGL2, PHTF2, TMEM60, LINC00972, ELAPOR2, STEAP4, ENSG00000270812, CLDN12, ENSG00000273299, AC002456.1, CDK14, CYP51A1, CYP51A1-AS1, AC000065.2, CDK6-AS1, SAMD9L, ENSG00000278388, AC003092.1, PPP1R9A, RNU4-16P,
DYNC1I1, ENSG00000275834, DLX6, ENSG00000231764, BAIAP2L1, NPTX2, ENSG00000288889, TMEM130, SMURF1, ZNF789, TMEM225B, CYP3A5, GJC3, AC004522.3, MIR4658, STAG3, GPC2, CASTOR3P, PMS2P1, ENSG00000272752, ENSG00000290682, SPACDR, ENSG00000289760, ENSG00000225807, ENSG00000184414,
ENSG00000289886, GIGYF1, EPHB4, AP1S1, VGF, MOGAT3, ENSG00000232445, ENSG00000252824, ENSG00000278586, ORAI2, AC073517.1, RNU6-1136P, LRRC17, NFE4, ENSG00000224415, DPY19L2P2, LHFPL3, SRPK2, ATXN7L1, AC005050.3, CTB-30L5.1, LINC02577, DUS4L, COG5, DUS4L-BCAP29,
DLD, IMMP2L, LOC128031837, ENSG00000288640, GPR85, FOXP2, ENSG00000226962, MET, CAPZA2, ST7-OT4, ST7-AS1, ENSG00000273596, ENSG00000275359, ENSG00000277583, ENSG00000288635, ENSG00000273571, AC106873.1, ENSG00000275054, ENSG00000234001, ANKRD7, TSPAN12, CPED1, ENSG00000225795, RNU6-296P, IQUB,
NDUFA5, ENSG00000289345, TMEM229A, AC006148.1, GCC1, FSCN3, PRRT4, ENSG00000242588, ENSG00000273270, RNA5SP242, RNA5SP243, CCDC136, ATP6V1F, FLNC-AS1, KCP, ENSG00000241102, TSPAN33, SMO, AHCYL2, SMKR1, NRF1, AC078846.1, RNA5SP244, UBE2H, ENSG00000244036,
KLHDC10, LINC03008, MEST, ENSG00000277269, COPG2, AC234644.2, LINC00513, MIR29B1, PODXL, ENSG00000223436, PLXNA4, CHCHD3, RNU6-92P, LRGUK, BPGM, CALD1, TMEM140, AC083862.2, NUP205, RPL15P11, AC015987.1, ENSG00000289600, CREB3L2-AS1, MIR4468, KIAA1549,
IFT56, AC083880.1, DENND2A, TAS2R6P, CLEC5A, TRBV4-1, TRBV8-1, TRBV7-3, TRBV11-2, TRBV12-2, TRBV6-5, TRBV6-6, TRBV12-3, TRBV12-5, TRBV16, TRBV23-1, TRBVB, ENSG00000288882, TRBV29-1, PRSS2, TRBJ2-1, TRBJ2-2, TRBD2, FAM131B, TAS2R62P,
TCAF1, ENSG00000270729, RN7SL456P, CNTNAP2, LOC124901766, AC005229.4, RNU7-20P, EZH2, RNY3, RNY1, GHET1, ZNF282, ZNF777, ENSG00000288997, ZNF862, ATP6V0E2, ATP6V0E2-AS1, ACTR3C, LRRC61, ENSG00000188707, GIMAP2, AOC1, TMUB1, DRC11L, WDR86-AS1,
ENSG00000241456, MIR3907, RHEB, PRKAG2-AS2, AC074257.1, ACTR3B, ENSG00000289146, ENSG00000214106, PAXIP1, PAXIP1-DT, ENSG00000217825, EN2, EN2-DT, CNPY1, AC009403.3, RBM33, RBM33-DT, AC009403.2, LOC389602, RNF32, RNF32-DT, AC006357.1, MIR153-2, ENSG00000225365, DYNC2I1,
ERICH1, AF067845.4, MIR596, LOC105377779, KBTBD11, ENSG00000289473, ANGPT2, AF287957.1, LOC124901872, GS1-24F4.2, XKR5, ENSG00000291048, MFHAS1, PPP1R3B, AC022784.2, SOX7-AS1, XKR6, GATA4, AC069185.1, ENSG00000284610, ENSG00000284746, ENSG00000284724, LOC729732, ENSG00000284613, LINC03019,
TRMT9B, LOC100419761, FGF20, MICU3, ENSG00000289225, ZDHHC2, ENSG00000289145, FGL1, ASAH1, ENSG00000245281, NAT1, ENSG00000283402, LOC100128993, SH2D4A, LPL, LOC124901902, DOK2, PIWIL2, ENSG00000254064, PPP3CC, SORBS3, ENSG00000248235, EGR3, TNFRSF10C, ENSG00000289461,
STC1, NEFM, AF106564.1, AC107373.2, NEFL, AC107373.3, ENSG00000287185, KCTD9, CDCA2, AC011726.3, CLU, MIR3622B, MIR3622A, ESCO2, PNOC, AC021678.2, ZNF395, AC108449.2, KIF13B, ENSG00000285601, LOC101929470, AC131254.2, SARAF, AC044849.1, WRN,
PURG, NRG1, TTI2, SNORD13, UNC5D, AC124067.2, AC124067.4, ZNF703, ENSG00000233170, STAR, AC069120.1, PLEKHA2, ADAM9, TM2D2, ENSG00000243095, ENSG00000253665, TCIM, GINS4, GPAT4, ENSG00000253133, ANK1, RPL17P30, ENSG00000289603, PLAT, AC103843.1,
CHRNA6, HOOK3, ENSG00000253186, ENSG00000234713, ENSG00000248347, ENSG00000253817, LOC100420532, CEBPD, RNU6-295P, ENSG00000279881, LOC101929268, ENSG00000233858, SNAI2, ENSG00000288761, SNTG1, ENSG00000289095, AC064807.2, ENSG00000254314, ENSG00000254687, OPRK1, RGS20, ENSG00000226098, AC018607.1, ENSG00000248578, CHCHD7,
PENK, PENK-AS1, LINC00968, AC027698.1, CHD7, CLVS1, ASPH, AC120042.2, GGH, TTPA, LINC00251, LINC01299, AC084082.1, TCF24, AC022874.1, CPA6, NCOA2, EYA1, ENSG00000253124, RPS20P20, TRPA1, RDH10-AS1, JPH1, PI15, AC013509.1,
HEY1, LINC01607, LOC101927040, LOC124901966, PAG1, FABP4, SLC10A5, AC037450.1, MMP16, ENSG00000253553, RPSAP74, RIPK2, PARAIL, DECR1, C8orf88, FLJ46284, AC010834.1, AC084346.1, CDH17, FSBP, MIR3150BHG, MIR3150A, MIR3150B, AC068189.1, CFAP418,
CFAP418-AS1, SDC2, CPQ, LAPTM4B, ENSG00000253180, ENSG00000237704, ENSG00000253912, RGS22, FBXO43, POLR2K, RNU4-83P, LOC100419977, AP001330.1, AP001208.1, NCALD, ENSG00000250684, AC025370.1, CTHRC1, RIMS2, DCSTAMP, AP000428.1, ANGPT1, RSPO2, TMEM74, KCNV1,
AC027451.1, LINC01609, AC022360.2, ENSG00000253434, LOC105375709, AC055788.1, LOC124902005, LOC105375713, RAD21, RAD21-AS1, MIR3610, SNTB1, ENSG00000272502, AC068413.1, AC037486.1, CDK5P1, ZHX2, ENSG00000272384, TBC1D31, FBXO32, TMEM65, MTSS1, LOC105375743, SQLE, SQLE-DT,
ENSG00000253111, LRATD2, ENSG00000253438, MIR1205, AC100822.1, ENSG00000229140, LOC124902022, AC011257.1, GSDMC, EFR3A, KCNQ3, AF230666.2, ZFAT, AGO2, MIR151A, ENSG00000280035, ENSG00000254197, AC100803.3, PTP4A3, LINC00051, LOC101928087, ENSG00000289411, LY6S-AS1, ENSG00000250115, AC067930.3,
ENSG00000255050, EEF1D, TIGD5, PYCR3, SACK1H, IQANK1, MIR4664, SCRIB, NRBP2, GRINA, GPAA1, HGH1, MROH1, SCRT1, TMEM276-ZFTRAF1, TMEM276, KIFC2, SLC33A2, RECQL4, LRRC14, ENSG00000231808, AL158832.2, DOCK8-AS1, ENSG00000229875, KCNV2,
LINC01231, GLIS3, ENSG00000228322, SPATA6L, ECM1P1, MIR101-2, AL158147.1, AL135786.2, RANBP6, ENSG00000233367, LINC02851, KDM4C, PTPRD, ENSG00000234360, PTPRD-DT, ENSG00000214121, LINC01235, ENSG00000289185, FREM1, PSIP1, RN7SL98P, ENSG00000278754, BNC2-AS1, CNTLN, ADAMTSL1,
DENND4C, AL591222.1, MLLT3, FOCAD, IFNA2, IFNE, CDKN2A, CDKN2B-AS1, AL449423.1, DMRTA1, TUSC1, ENSG00000239792, TOPORS, ENSG00000288684, AL589642.2, SPINK4, ANKRD18B, TRBV24OR9-2, PRSS3, UBE2R2-AS1, RNU4ATAC11P, UBAP1, NUDT2, KIF24, MYORG,
ENHO, ENSG00000230729, DCTN3, IL11RA, DNAJB5, DNAJB5-DT, LOC100420114, ENSG00000279489, SPATA31G1, ENSG00000287287, TESK1, LOC101926948, CCDC107, RMRP, HRCT1, ENSG00000213866, GLIPR2, GNE, RNU4-53P, PAX5, FRMPD1, ENSG00000255872, ENSG00000237557, FAM240B, ENSG00000234680,
LOC124906869, AL512625.2, LERFS, PABIR1, PTAR1, LOC101927234, ENSG00000224825, OSTF1, PCSK5, GNAQ, PSAT1, AL353774.1, QNG1, ENSG00000270166, AGTPBP1, GAS1, LINC02872, ENSG00000288903, ENSG00000288968, DAPK1, AL772337.2, LOC124902204, MIR4289, AL390791.1, SHC3,
SEMA4D, LINC00484, NFIL3, ENSG00000290645, ASPN, BICD2, FGD3, SUSD3, AL583839.1, FAM120A, MIRLET7F1, MIRLET7A1, ZNF169, LINC02603, ENSG00000232063, ENSG00000282886, FBP1, AL807757.2, AL161729.2, AL161729.1, SLC35D2, AL133477.3, AL589843.1, ZNF510, AL590705.1,
ENSG00000254483, SUGT1P4-STRA6LP, FOXE1, HEMGN, ANP32B, NANS, TRIM14, CORO2A, GABBR2, NR4A3, TMEFF1, AL359182.1, FSD1L, TMEM38B, RAD23B, RPL31P43, PTPN3, TXNDC8, GNG10, SHOC1, UGCG, ENSG00000271631, ZNF883, ENSG00000291094, FAM225B,
FAM225A, SLC31A2, RNF183, BSPRY, HDHD3, WHRN, DELEC1, TNFSF8, LOC101928748, TLR4, ENSG00000285082, MEGF9, RNY1P15, STRBP, DENND1A, LOC613206, WDR38, SCAI, PPP6C, RN7SL30P, ENSG00000229582, PBX3, MVB12B, LMX1B, LMX1B-DT,
AL161908.2, ZBTB34, AL162586.2, ST6GALNAC6, ST6GALNAC6-1, ENSG00000234771, LCN2, SLC27A4, ENSG00000234705, ZDHHC12, ENSG00000223478, ENDOG, MIGA2, CRAT, ENSG00000204055, ENSG00000224307, AL353803.5, AL353803.2, LOC124900275, C9orf50, UBE2V1P4, MIR6855, FNBP1, AL136141.1, GPRACR,
ASS1, ENSG00000289933, PRDM12, LOC128092248, ENSG00000288841, RAPGEF1, MED27, NTNG2, BARHL1, FAM163B, BRD3OS, WDR5, ENSG00000273249, MIR3689F, MIR3689E, FCN2, FCN1, LOC105376314, ENSG00000279935, OLFM1, SOHLH1, NACC2, LHX3, CCDC187, CARD9,
ENSG00000289701, INPP5E, DIPK1B, ENSG00000204003, LCN6, RABL6, AJM1, LCNL1, ENSG00000148362, CLIC3, AL807752.3, SAPCD2, UAP1L1, MAN1B1, MAN1B1-DT, MIR3621, CYSRT1, NELFB, BX255925.1, BX255925.4, NSMF, MRPL41, ZMYND19, EHMT1, ARRDC1-AS1,
ENSG00000255585, MT-TF, MT-TV, MT-RNR2, MT-RNR1, MT-ND6, MT-CYB, MT-TE, MT-TT, MT-TP, PLCXD1, PPP2R3B, AL732314.6, CSF2RA, IL3RA, ENSG00000169093, CD99P1, MIR6089, LINC03112, CD99, ARSD, RN7SL578P, HADHBP1, PNPLA4, ENSG00000285679,
ANOS1, HMGN1P33, SHROOM2, ENSG00000291314, ARHGAP6, LIMK2P1, LINC02154, GPM6B, ASB11, PIGA, RNU5F-7P, RBBP7, REPS2, SCML2, CDKL5, PHKA2, ENSG00000286724, PDHA1, ENSG00000275800, EIF1AX, AL807740.1, CYTH1P1, ENSG00000174028, ENSG00000289084, PRDX4,
ACOT9, CXorf58, APOO, ENSG00000289472, PCYT1B, ENSG00000214111, ENSG00000228933, MAGEB2, FTHL17, LOC100420325, LOC101928627, SRPX, LOC124905176, TSPAN7, MID1IP1, AF241728.2, LINC01281, AL592164.2, LINC03099, ATP6AP2, RN7SL144P, GPR34, CASK, ENSG00000287223, FUNDC1,
ENSG00000270069, ENSG00000231566, ENSG00000215286, VEZTP1, RP2, JADE3, NDUFB11, RBM10, USP11, ARAF, ENSG00000289890, SYN1, CFP, UXT, UXT-AS1, FTSJ1, EBP, ENSG00000286268, TBC1D25, WDR13, VN1R110P, SUV39H1, AC231533.1, ERAS, OTUD5,
RNU6-722P, ENSG00000288908, KCND1, GRIPAP1, CCDC120, PRAF2, ENSG00000279422, PRICKLE3, SYP, SYP-AS1, CCDC22, ENSG00000230216, PPP1R3F, ENSG00000286181, ENSG00000290184, MIR502, CCNB3, SHROOM4, AL158055.1, AC233976.1, CENPVL3, LOC100421603, KANTR, AL591212.1, FAM120C,
RRAGB, NBDY, SPIN3, SPIN2A, ZXDB, ZXDA, MSN, MIR223HG, HEPH, RNU6-394P, AR, YIPF6, ENSG00000289038, STARD8, ENSG00000172186, DGAT2L6, ENSG00000229324, ZMYM3, GCNA, HDAC8, ENSG00000285547, PHKA1, CHIC1, MAP2K4P1, RN7SL648P,
FTX, ATRX, UBE2V1P7, LPAR4, P2RY10, TENT5D, CHMP1B2P, SH3BGRL, HMGN5, ENSG00000279437, KLHL4, DIAPH2, DIAPH2-AS1, ENSG00000252296, TSPAN6, CENPI, TIMM8A, ENSG00000228275, ARMCX5, ARMCX5-GPRASP2, BEX4, TCEAL1, ENSG00000276298, RBM41, ENSG00000289923,
LOC101928335, PSMD10, ATG4A, GUCY2F, AMMECR1, PAK3, SERTM2, AMOT, PLS3, KLHL13, IL13RA1, LONRF3, RNF113A, NDUFA1, ENSG00000101883, NKAPP1, ZBTB33, LAMP2, MEMO1P4, ENSG00000237025, TEX13C, SMARCA1, LOC105373334, ELF4, STK26,
FRMD7, HS6ST2, TFDP3, RNU1-115P, ENSG00000224908, HPRT1, LINC00629, PABIR3, PABIR2, SMIM10, RTL8C, ENSG00000290806, SMIM10L2A, ENSG00000231513, FHL1, HTATSF1, LINC00892, F9, ATP11C, MIR505, AFF2, AC002368.1, IDS, ENSG00000176289, AC244197.2,
TMEM185A, HMGB3, PRRG3, NSDHL, CETN2, LOC124905237, PNMA6E, ENSG00000224963, ENSG00000260081, CCNQ, PNCK, L1CAM, AVPR2, NAA10, RENBP, TMEM187, MECP2, RPL10, AC245140.2, ATP6AP1, ATP6AP1-DT, UBL4A, SLC10A3, GAB3, CMC4,
BRCC3, MTCP1, VAMP7, RPS4Y1, AC006040.1
